Organism: Homo sapiens
Source: Probes & Drugs

Targets (9):
- ALDH1A1 (aldehyde dehydrogenase 1 family member A1): biochemical pActivity 4.5
- CASP1 (caspase 1): biochemical pActivity 5.3
- CASP7 (caspase 7): biochemical pActivity 5.1
- GAA (alpha glucosidase): biochemical pActivity 4.25
- HPGD (15-hydroxyprostaglandin dehydrogenase): biochemical pActivity 4.45
- HSD17B10 (hydroxysteroid 17-beta dehydrogenase 10): biochemical pActivity 4.6
- KDM4E (lysine demethylase 4E): biochemical pActivity 4.85
- MAPT (microtubule associated protein tau): biochemical pActivity 4.8
- SNCA (synuclein alpha): biochemical pActivity 4.88

Compound: WAY-322764
